GAD Gene-Disease Associations
Organism: Homo sapiens
Source: Harmonizome
Gene-disease associations curated from genetic association studies

HLA-DQA1, HLA-DQB1, HLA-DRB1 (diabetes, type 1; autoimmune diabetes; diabetes, autoimmune; disease cluster belonging to disease group immune (Genetic Association Database))
ACE, CPB2, F13A1, PLAT, SERPINE1 (aneurysm, ruptured; subarachnoid hemorrhage; disease cluster belonging to disease group cardiovascular (Genetic Association Database))
CYP2C19, CYP2C9, CYP2D6 (lung cancer; liver cancer; disease cluster belonging to disease group cancer (Genetic Association Database))
PDE4D (stroke, ischemic; atherosclerosis, carotid; disease cluster belonging to disease group cardiovascular (Genetic Association Database))
MBL2 (cerebral palsy; hemiplegia; virus diseases; disease cluster belonging to disease group other (Genetic Association Database))
BRAF, KRAS (adenoma; colonic neoplasms; colonic polyps; dilatation, pathologic; eosinophilia; hyperplasia; precancerous conditions; disease cluster belonging to disease group cancer (Genetic Association Database))
HBB (beta thalassemia; beta-thalassemia; fetal diseases; disease cluster belonging to disease group hematological (Genetic Association Database))
HBB (anemia, iron-deficiency; beta thalassemia; beta-thalassemia; iron deficiency anaemia; disease cluster belonging to disease group hematological (Genetic Association Database))
CDKN2A (barrett esophagus; precancerous conditions; disease cluster belonging to disease group cancer (Genetic Association Database))
KL (cholesterol, hdl; blood pressure, arterial; stroke; longevity; disease cluster belonging to disease group aging (Genetic Association Database))
APC, KRAS, MUTYH, SMAD4, TP53 (adenomatous polyposis coli; colorectal neoplasms; microsatellite instability; disease cluster belonging to disease group cancer (Genetic Association Database))
DSC2, DSG2, DSP, JUP, PKP2 (arrhythmogenic right ventricular dysplasia; death, sudden, cardiac; sudden cardiac death; disease cluster belonging to disease group cardiovascular (Genetic Association Database))
EDN1 (atherosclerosis; coronary artery disease; heart failure; hypertension; kidney diseases; disease cluster belonging to disease group cardiovascular (Genetic Association Database))
HP (cholesterol, ldl; cholesterol, total; c-reactive protein; apoa2; apob; disease cluster belonging to disease group immune (Genetic Association Database))
HFE (hemochromatosis; iron overload; liver diseases; disease cluster belonging to disease group hematological (Genetic Association Database))
FCGR2A (brain ischemia; inflammation; disease cluster belonging to disease group cardiovascular (Genetic Association Database))
RAC2 (neutrophil immunodeficiency syndrome; Neutrophil immunodeficiency syndrome is a primary immunodeficiency characterized by neutrophilia with severe neutrophil dysfunction, leukocytosis, a predisposition to bacterial infections and poor wound healing, including an absence of pus in infected areas. (Orphanet Rare Disease Ontology, Orphanet_183707))
NPY (cholesterol; cholesterol, hdl; lipoprotein, ldl; triglycerides; hypertension; disease cluster belonging to disease group metabolic (Genetic Association Database))
ALOX5AP (coronary artery disease; coronary restenosis; graft occlusion, vascular; disease cluster belonging to disease group cardiovascular (Genetic Association Database))
GSTP1 (lupus erythematosus, cutaneous; lupus erythematosus, discoid; photosensitivity disorders; skin diseases; disease cluster belonging to disease group unknown (Genetic Association Database))
PROC (plasma protein c levels and thrombotic risk; disease cluster belonging to disease group metabolic (Genetic Association Database))
ABCA7, ARHGAP45 (lupus erythematosus; rheumatoid arthritis; sjogren's syndrome; disease cluster belonging to disease group immune (Genetic Association Database))
ALAD (lead blood levels; zinc; disease cluster belonging to disease group metabolic (Genetic Association Database))
ADH1B (alcohol-elimination rates; disease cluster belonging to disease group metabolic (Genetic Association Database))
ADRA2B (cardiovascular disease risk factors; disease cluster belonging to disease group cardiovascular (Genetic Association Database))
EGFR (adenocarcinoma; lung neoplasms; pleural effusion; disease cluster belonging to disease group cancer (Genetic Association Database))
HLA-DRB1, TNF (arthritis, rheumatoid; autoimmune diseases; rheumatoid arthritis; disease cluster belonging to disease group immune (Genetic Association Database))
ANKK1, DRD2 (nervous system diseases)
CR1, CR1L, RSRP1, TMEM50A, MACO1 (blood sedimentation; Measurement of rate of settling of erythrocytes in anticoagulated blood. (Experimental Factor Ontology, EFO_0004304))
IL1RN (early onset periodontitis; disease cluster belonging to disease group immune (Genetic Association Database))
